Phenotype: premature septum assembly during mitotic interphase
Species: Schizosaccharomyces pombe
Database: PomBase single-locus phenotype annotations
Description: A cellular process phenotype observed in the vegetative growth phase of the life cycle in which septum assembly begins during interphase of the mitotic cell cycle. Septum assembly normally begins during M phase.
Identifier: FYPO:0007743
Synonyms: advanced septum assembly during mitotic interphase; premature division septum assembly during mitotic interphase; premature septum assembly during interphase during vegetative growth; premature septum assembly during interphase of mitotic cell cycle
Parent terms: is a premature septum assembly

Genes whose perturbation gives this phenotype (1):
- cdc2 (cyclin-dependent protein kinase Cdk1/Cdc2): cdc2-as (amino_acid_mutation, Not assayed or wild type, microscopy) PMID:18303049
